GO term: fucose transmembrane transporter activity
Species: Rattus norvegicus
Database: Gene Ontology annotations
Description: Enables the transfer of fucose from one side of a membrane to the other. Fucose is 6-deoxygalactose and has two enantiomers, D-fucose and L-fucose.
Identifier: GO:0015150
Parent terms: is a hexose transmembrane transporter activity
Aspect: molecular function
Evidence codes: IEA electronic annotation; ISO sequence orthology

Genes annotated directly (2):
- Slc5a3 (solute carrier family 5 member 3): enables, ISO
- Slc2a1 (solute carrier family 2 member 1): enables, IEA; ISO
